# miRNA inhibitor activity via base-pairing

Organism: Drosophila melanogaster
Source: Gene Ontology annotations
Aspect: molecular function
Evidence codes: IMP mutant phenotype

Stops, prevents or reduces the activity of miRNA-mediated gene silencing activity by base-pairing with a target miRNA. An example of this activity is mediated by long non-coding RNAs (lncRNAs).

Genes annotated directly (1):
- lncRNA:marge (long non-coding RNA:marge): enables, IMP (part of target-directed miRNA degradation; has input mir-310; has input mir-311; part of target-directed miRNA degradation; has input mir-312) PMID:36150386

Identifier: GO:0140869
Synonyms: miRNA binding involved in posttranscriptional gene silencing
Parent terms: is a miRNA binding; is a molecular function inhibitor activity
